# MutLalpha complex binding

Organism: Homo sapiens
Source: Harmonizome dataset GO Molecular Function Annotations 2025
Set type: molecular function
Association: gene-molecular function associations from curated gene annotations
Measurement: association by literature curation

Interacting selectively and non-covalently with the mismatch repair complex MutLalpha. (Gene Ontology, GO_0032405)

Genes (7):
SERPINA2, PCNA, MSH2, TREX1, MSH6, MUTYH, WRN

Link: http://amigo.geneontology.org/amigo/term/GO:0032405
